microRNA set: GO0005884 actin filament
Species: Mus musculus
Database: miEAA, miRWalk GO mature

microRNAs (20):
mmu-miR-425-5p, mmu-miR-17-5p, mmu-miR-340-5p, mmu-miR-34b-5p, mmu-miR-1a-3p, mmu-miR-758-3p, mmu-miR-124-3p, mmu-miR-301b-3p, mmu-miR-9-5p, mmu-miR-223-3p, mmu-let-7b-5p, mmu-miR-30e-5p, mmu-miR-26a-5p, mmu-miR-19b-3p, mmu-miR-541-5p, mmu-miR-181a-5p, mmu-miR-7b-5p, mmu-miR-24-3p, mmu-miR-155-5p, mmu-miR-15a-5p
